Set: Diabetic Neuropathies
Species: Homo sapiens
Database: Harmonizome dataset CTD Gene-Disease Associations
Link: http://ctdbase.org/detail.go?type=disease&acc=MESH:D003929
Set type: disease
Association: gene-disease associations by manual literature curation
Measurement: association by literature curation

Genes (180):
INSR, CASP3, NTF3, TGFB1, CAT, INS, MME, SGK1, TLR4, GRM5, CHRM2, MMP9, MMP2, CCL2, TNF, SOD2, CASP9, NOS2, GSK3B, COL3A1, STAT3, VEGFA, MAPK1, SIRT1, IL6,
CYBA, PPARA, AGT, SREBF1, IL1B, NCF1, VCAM1, MAPK3, ACTA2, APP, SOD1, RELA, BCL2, EDN1, CYP2C9, PTGS2, ALB, LEP, CCN2, NOS3, CASP8, BAX, TIMP1, NQO1, RAC1,
NPPA, IRS1, PPARGC1A, MMP7, HSPA5, NFKB1, HSPB1, MMP13, IKBKB, SERPINE1, CAV1, ICAM1, MMP3, SMAD2, ERCC5, HMOX1, IGF1, IFNG, AKT1, DDIT3, CREB1, PRKAA2, CYP3A4, SLC22A2, TP53,
G6PC1, SPARC, SLC2A1, LIPE, UCP3, SELP, RPS6, MAPK8, ADIPOR2, TIMP3, FGF21, VIM, XDH, SMAD3, RHOA, THBS1, JUN, TGFA, SCD, COL1A1, NPPB, TLR2, NRF1, ADIPOQ, CHAT,
TXNIP, GSTM1, MPZ, LPL, IL10, PPP1R15A, SLC2A4, TGFB2, EIF4EBP1, PECAM1, SOCS3, AKT2, ADRB3, SLC22A7, PCK1, CYP2E1, XBP1, GSTA2, IRS2, LDHB, COL4A1, ATF4, SERPINH1, EEF1A1, CPT1A,
CX3CL1, MAPK14, ACE, TIMP2, UCP2, ITGB3, FOS, COL1A2, CXCL12, ST13, PRKCD, PPARG, HBA1, GFAP, NFKBIA, VEGFD, HNF4A, ELOVL6, ERO1A, NOX4, APLN, RXRA, HSPD1, CTNNB1, MTOR,
SPP1, PRKCA, SLC2A3, CSRP3, TMSB4X, TAGLN, SLC22A6, SOD3, CCND1, CD36, DLD, NR3C1, PLAT, BAD, G6PD, CYP2C19, APOE, GJA1, PPARD, MYC, BCL2L1, PC, CLU, HSPA9, ABCC2,
TFRC, C1QA, ATP2A2, CEBPB, ITGA2
